# Nr1d2 (nuclear receptor subfamily 1, group D, member 2)

Organism: Mus musculus
Source: TFLink, small-scale evidence

Targets (1):
- Gja1 (gap junction protein, alpha 1): inferred by curator [TRRUST]; PMID 22549838, 29087512
